mitochondrial double-strand break repair via homologous recombination
Candida albicans SC5314, Gene Ontology annotations

The repair of a double-strand break in mitochondrial DNA in which the broken DNA molecule is repaired using homologous sequences.

Identifier: GO:0097552
Synonyms: mtDSB repair via homologous recombination
Parent terms: is a recombinational repair; is a mitochondrial double-strand break repair
Aspect: biological process
Evidence codes: IBA biological aspect of ancestor

Genes annotated directly (1):
- MRE11 (MRX complex nuclease subunit): involved in, IBA
